# chr11 64341849 64368703

Organism: Homo sapiens
Source: miEAA, miRBase Cluster precursor

microRNAs (2):
hsa-mir-1237 hsa-mir-7155
